endothelial microparticle
Sus scrofa, Gene Ontology annotations

A blood microparticle that is derived from, and contains membrane receptors as well as other proteins characteristic of, an endothelial cell.

Identifier: GO:0072563
Parent terms: is a blood microparticle
Aspect: cellular component
Evidence codes: IEA electronic annotation

Genes annotated directly (2):
- ANXA5 (annexin A5): located in, IEA
- ENG (endoglin): located in, IEA
